Organism: Danio rerio
Source: Gene Ontology annotations
Aspect: biological process
Evidence codes: IBA biological aspect of ancestor; IDA direct assay; IEA electronic annotation

Genes annotated directly (7):
- wfdc2 (WAP four-disulfide core domain 2): involved in, IBA
- tlr9 (toll-like receptor 9): acts upstream of or within, IDA PMID:24282308
- tlr21 (toll-like receptor 21): acts upstream of or within, IDA PMID:24282308
- meltf (melanotransferrin): involved in, IEA
- hist2h2l (histone 2, H2, like): involved in, IBA
- tfa (transferrin-a): involved in, IBA; IEA
- si:ch211-180a12.2 (si:ch211-180a12.2): involved in, IBA

Further genes annotated to more specific terms (1):
tmsb

GO term: antibacterial humoral response
An immune response against bacteria mediated through a body fluid. Examples of this process are the antibacterial humoral responses in Mus musculus and Drosophila melanogaster.
Identifier: GO:0019731
Parent terms: is a antimicrobial humoral response; is a defense response to bacterium
Child terms with annotated genes: induction of bacterial agglutination (1)
